Curated Gene Ontology annotations of one organism
Evidence codes: IDA direct assay

oxidoreductase activity, acting on paired donors, with oxidation of a pair of donors resulting in the reduction of molecular oxygen to two molecules of water (molecular function, GO:0016717)
- desA (Sphingolipid 10-desaturase): enables, IDA PMID:23510654

sphingolipid biosynthetic process (biological process, GO:0030148)
- desA: involved in, IDA PMID:23510654

Organism: Thalassiosira pseudonana
